Organism: Homo sapiens
Source: Harmonizome dataset Roadmap Epigenomics Histone Modification Site Profiles (part 3 of 3)
Set type: histone modification site profile
Association: gene-histone modification site profile associations by modification of histone near gene in cell or tissue
Measurement: histone DNA-binding by ChIP-seq

Genes, continued:
RAD51AP2, POLR2K, SNORA71E, SLC19A3, FBXO7, PDCD10, SLC26A11, C22orf39, TRPC4, DERA, CAMSAP1, MSH2, MLF2, ZFP90, MIR4708, ZDHHC9, CRTC2, TOMM6, UBE2V2, C1orf52, CRYL1, MAP3K5, MPI, KIF27, CHD6,
GGT7, MMGT1, ARG2, CWF19L1, TMEM106A, CHTF18, THOP1, SUCLG1, ABHD12, ZNF829, AP1S2, DHFR, CPSF2, NDUFA13, NAB1, CDKL5, ATE1, USP21, GTPBP3, EIF3K, FBH1, FIRRM, QTMAN, SFXN2, ADGRG6,
PLEKHO2, SERTAD4, SLC35D2, CIAO2B, TIMM10, ATXN7, C11orf58, GCDH, VRK3, UTS2B, PGAP2, FAM234A, AHSA2P, MAP2, ZUP1, DIS3L2, NCAPG, MAP4K4, WASHC4, OTULIN, CDH11, COL26A1, PODNL1, RASA1, STXBP4,
PRMT5, KCNT2, STYK1, HMOX1, GLI3, CSE1L, KIAA0040, TTC14, CHST4, COG3, NFIA, TRIM52, EDEM1, UBE2E2, NEBL, SDR16C5, FOXRED1, NTNG2, MAP6D1, BASP1, ZNF611, SUOX, MMP24, GXYLT1, UTF1,
H2AC20, SCD5, TMLHE, KIF24, RAB22A, MFSD8, INO80E, PIGM, LRRK1, EXOC3, MSTO2P, ETAA1, MFSD2B, TMEM35B, AKR1B1, TOP6BL, BLOC1S5, PRORSD1P, TM9SF3, ARV1, AAGAB, SUSD6, PGAP6, PPP1R9B, FAM13C,
LINC02897, COQ3, USP20, PLEKHM3, SPATA2, ZNF786, CTXN1, GOLGB1, USP5, NOS1AP, TSPAN2, MLLT3, TMCO1, SORD, MIR4311, CYP7B1, PUDP, COL4A2, PIGP, ERCC5, SETDB1, LOC100287015, IGF1R, FAU, SIK1,
MIR4792, CHD5, ZNF878, GFRA3, MTERF4, ENY2, RABAC1, ADAMTS6, ADAMTS19, SORBS3, SARM1, ANKRD36B, SPPL2B, CNTN5, EPB41L4A, NIT2, ERO1A, DTNA, ECE2, MANBA, C1orf220, SNORA9, RIPOR2, PSME4, ZNF790,
SULT4A1, SMCHD1, LRRC8A, CD177, CELSR2, CENPQ, MFSD6L, CDCA7, MGC2889, TOPBP1, PTPMT1, MPP2, ZCCHC9, TBC1D4, ESCO1, DSP, RFX5, COL25A1, UVRAG, MFSD11, SLC38A9, RBM39, GPC1, B3GLCT, HOMER2,
NTN4, DESI1, DSTN, TOLLIP, MTR, SASS6, UQCRH, PLPPR1, EIF3H, TMEM229B, FBXO40, RCOR3, FER1L5, UGGT1, HEXA, PRKRA, NDUFAB1, ZNF774, FAM120A, POFUT1, IFITM3, SORL1, LRP11, TMEM150A, EFHB,
BCAS2, UBL4A, SNORD50A, RBM42, TRANK1, GOLT1A, GARIN5A, GATB, WWTR1-AS1, SIRT2, FARP1, TNFSF9, RASSF2, KCNK13, LRRC71, DNLZ, SHOC2, LRPAP1, TUBA1A, DNAJA4, DNAJB9, PGRMC1, DCLRE1A, PHLDA2, NUBP1,
SEC22A, ADCY5, PDCD7, INTS6, ZNF24, CLCN6, CRIP2, LINC00240, SMIM14, ZNF432, RECQL, KCTD21, TMEM121B, AMMECR1L, PLAAT1, LLGL2, FLJ22184, ZCCHC17, IL17D, TMEM255B, KCNK10, TM2D1, ZNF525, CES2, CEP290,
SERP2, UFL1, LAMTOR3, MANEA, INPP5B, CACNA1D, VPS4B, GOLGA3, NSMCE3, IDH3B, ARIH1, PLEKHG1, ACYP2, KDM1B, PSMG1, ACBD5, L3MBTL2, ROR2, LGR5, KIF3B, ENTPD3, ARHGAP18, SPICE1, ZNF777, NFATC3,
DNAAF8, ARHGEF17, DNM3, DIMT1, POLQ, USP3, ST7-AS1, TCP1, CLYBL, ZNF43, SCD, DKFZP434A062, COX5B, PPP2R5A, PIP5K1B, NUP62, SUSD3, KHDRBS3, MRTFB, RNPEP, LIN9, FAM86EP, EPHX2, PARP6, HARS2,
CIBAR1, PPIF, RAB20, SDF2L1, NICN1, SLC35B4, CHCHD3, CARD10, CNPPD1, SDK2, SOWAHB, MOB1B, CCT7, CDK16, ATP6V0E2, WDR86, ECRG4, LOC100289230, UBE2J1, VLDLR, LINC00685, UNC79, NRXN1, CASC3, RGS7BP,
SIPA1L3, USF2, SDF2, REPS2, PLA2G15, CCT6A2P, LOC389332, SLC45A3, PPARG, USPL1, KIF4A, SEC61G, BLOC1S6, WNT9B, FN1, SHQ1, TM2D2, POU4F3, SHE, ZNF780B, GTF2H2C, NAPEPLD, JMJD6, ATP5F1C, INA,
TRAM2, ZNF619, ZDHHC17, TNK1, CNTN1, RUSC2, DISP3, CCDC57, STAT5B, CXCL2, SH3BP1, POU3F1, EXPH5, FHIP1B, TCP11L2, BTN1A1, SMAD2, ARFRP1, KRABD4, ABL2, CNN3, TTC4, RPS4Y1, HECTD2, TAOK1,
FBN2, STOML2, ABO, DNAJC21, SBK1, RB1, CAP1, UBAC2, AQP5, CYB561A3, ATP1B3, DOLK, SOCS3, ABCB10, DPYSL4, RTN1, CEP192, AP5Z1, ARAP2, MRPL46, NF1, PRKRIP1, NLN, BORCS7-ASMT, TSPAN11,
LOC100506368, MTBP, PRRX2, PIGZ, SHFL, DBX2, THAP6, STX1B, TMPPE, HEG1, MTX1, TECPR1, ZGPAT, ANKRD13A, KIF12, ADPRM, SELENOS, SPEG, FLCN, NSMCE2, ARAP1, SCAI, ZNF544, MIR4710, MYZAP,
TMEM117, OSBPL7, ENO2, SNORA10, USF1, ZC3H7A, LIPT2, SELENOF, PRPSAP2, MIGA2, PLA2G4A, TRAPPC11, EVI5L, RPP40, BMP2K, LCTL, BPNT2, MYLK, MIR762, LOC100507373, PPP1R3C, LOC100379224, CIB2, TNFAIP3, SRP72,
PSMD5, ACSS3, HPSE, LCORL, CFAP36, RAB19, BACH2, PAPLN, ANKRD37, VTA1, SNX16, ZFYVE9, PIEZO1, MEAK7, AP1M2, ERG28, GALNT4, CCDC124, HLCS, STAR, ZNF441, PABPC1L, CHCHD1, ERLIN1, ELOVL1,
ZBTB7B, SDR39U1, PLCB4, MTREX, UBR1, NAAA, PTEN, TIMP4, ZNF527, THAP10, ESRRA, CLGN, ARHGAP19-SLIT1, HCRTR2, GLG1, P2RX4, NDUFAF2, DPY19L4, H2BC26, UPF3B, HAS2, BBS9, DNAJC17, LRFN2, IFT80,
TBC1D10A, CENPH, KRT10-AS1, ANAPC16, BLTP3B, FAM20B, GNA14, UFSP2, APBB3, ST8SIA1, DNAH7, PPIL6, FES, STEAP2, FPGT, SMAD7, L2HGDH, ZNF26, ZBTB21, PITPNC1, CCNF, CD44, SLC35A5, CABIN1, ARHGAP5,
WDHD1, MPP1, MAD2L1BP, ADD1, BRINP2, XKRX, YOD1, KLHL32, SYT3, PHOSPHO1, RASGEF1B, ITPR1, MMP2, SLC34A2, ZSCAN22, FRAT1, B4GALNT1, RAPGEFL1, GJB7, ZNF41, ATP10A, SAMD8, LACTB, GOT1, SH3GLB1,
SPCS3, ZNF653, SLC25A17, EMBP1, PABIR2, MAP3K20, PNPT1, SNX30, GFUS, SLC38A4, CDK8, ZNF880, NXNL2, ISM1, LRTOMT, ADCY9, TMEM60, RPL35A, RHOT1, HAUS8, BCL6B, PHKA2, ATF4, DNAJC27, BBS4,
PRPF31, HYI, ZNF428, FAM174C, SECISBP2, HMCN1, VPS39, LSM14B, NCAPD2, URB1-DT, APH1B, RCAN2, LRGUK, HMBS, HS3ST2, RPP38-DT, DENND6A, TUT7, MRE11, FAIM, GLMN, PAQR3, ZNF546, PARD3B, ANO10,
NPPC, ASNS, TMEM14B, RPGRIP1L, NUDT17, SAR1B, URGCP, HINT3, EP400P1, FBN1, SPTSSA, RAP2B, KIF23, BRD8, CEP78, GET1, AGBL2, FAM124A, ATF6, CNST, GTF2H1, ITPKC, OPHN1, HCN1, ST3GAL1,
LNPK, STK25, PLAG1, TMEM38A, MYO5C, DNAJC3, MIXL1, PLCXD1, CIMIP6, LOC441666, S1PR3, RAB24, MRPS31, FKBP15, ZNF514, PLPP1, ZNF627, NPL, ZNF585B, DACH2, GNAO1-AS1, SSR1, HCG25, TFPI2, IDNK,
NDUFA10, BORCS7, UTP3, CTSO, RUBCNL, ZBTB1, PSMA5, ZNF845, DCDC1, NDUFA12, DTX3, ZNF585A, LMNB2, AP1S3, MRPS18A, FBXO41, BLOC1S2, C6orf89, MACROH2A2, PDCD11, LINC00471, TRAF2, GRM8, MIR4767, STPG2,
EIF3I, C11orf65, SFR1, MRPS30, CFAP61, TRAPPC8, RRP7BP, PEMT, FMC1, PRKN, D2HGDH, ZCCHC24, TTLL1, TIMELESS, SUN1, GTF2E1, ZNF184, ERCC6L, CCDC9, APBA1, TTLL7, RPL32P3, CDK5R1, RBBP5, PTPN5,
MAPKAPK5-AS1, SEMA6C, PI4K2B, APPL1, KIF14, CLSTN3, ENDOD1, GAN, HYMAI, PGBD4, MPP3, NAP1L2, ACAN, AGTPBP1, MIR3197, LCOR, RB1CC1, TOMM20L, DRC5, POLR3D, AIDA, CHST3, SELENOM, NELFB, B2M,
ARHGAP21, MREG, CUTC, MFAP3L, CENPL, CCDC107, TLCD3A, ZDHHC12, ZCCHC8, C6orf52, NPAS3, HS3ST3B1, TMED4, ZNF597, VPS13B, TRMT11, STIM2, TCF15, SHCBP1, XRN2, SLF1, SSBP3, SRCIN1, DNAJA3, LOC286189,
TMEM132D, SNORD46, SPATA32, RARRES1, TAF6L, TXLNGY, SLC35G2, ARHGEF16, TCF21, SMARCA4, PFKM, PGAP4, GPR157, CCNJL, TONSL, NKAIN2, FAM161A, WSB1, SAP30BP, ZNF780A, XPA, MYBPC2, RFXANK, C9orf40, SGCB,
DENND11, GNAQ, TTC8, TMEM68, ZNF232, AZIN1, PDIK1L, SEPSECS, SMCO4, FARP2, BTD, EEIG2, TRAF6, HFM1, FBXO11, CHST10, TTC39A, RAB3C, ZBED3, JPH2, PGM2L1, GRIK1, PSME2, PITRM1, PCDHGC4,
PTPN12, SLC67A2, ZNF169, USP34, PTENP1, PKHD1L1, DPP8, ERAP1, TUG1, CELF1, RPL7L1, TEX26, VEZF1, SETDB2, ZNF148, TVP23A, KLHL11, CYB561, SEPHS2, AGPAT5, KCTD12, ADARB1, PSPN, LOC728613, ATAD3B,
HOXD1, TFPT, CDH2, KCTD14, TMEM256-PLSCR3, BABAM2, ZCCHC18, PET100, SRSF9, PSMA3-AS1, B4GALT6, C1GALT1C1, FGF22, BMPER, POGLUT3, WASHC5, MAB21L1, MIR4449, C5orf15, BNC2, AFTPH, TJP2, RALB, KDSR, EIF2B4,
WDR55, SCRN3, EOMES, ZNF354A, PPFIA2, PTCHD4, TMEM120B, ZNF500, HDAC5, DUSP4, PTPRT, TRMT6, DOCK6, PRR29, LPGAT1, RAD51, CADM4, RIDA, LOXL2, COLGALT1, PCYOX1, ZNF677, SLC25A39, NDUFB5, VPS37A,
NR1D1, GPAM, UBAC2-AS1, SMAD6, CEP131, RERG, BRAP, PRDM14, RBM34, SCN4B, SLC66A1, STX8, GPR27, UBE2Q2P1, KIAA0930, RNF115, POLE4, MAPK14, JADE2, ALG14, GGA1, ZC3H10, ELMO2, MRPL9, AKAP7,
ZNF440, H2BC12, USP4, EPSTI1, ZNF624, TMEM53, AFG3L2, RASSF3, TMEM41A, TOGARAM1, RIC3, NDUFV3, CDC6, GALNT10, ZNF709, SCYL2, SMIM13, FCHO2, ANKEF1, SNORD50B, FAM204A, INIP, SERAC1, TWIST1, NTRK3,
ARRB1, SMG5, TMED8, FAM3C, SLU7, EFNA5, RAP2C, ORC2, OSTM1, CWC15, MRPL19, PRKAB1, MEGF11, CCDC12, KIF20B, MTHFS, GM2A, XAB2, NYAP1, CCDC178, RBFA, ALS2, RPS6KA2, EIF1AD, CEP57,
ZFAT, RSPO3, CLNS1A, WASHC3, LPP-AS2, ZHX1-C8orf76, BAP1, FBLL1, G0S2, DAD1, ZNF133, SMNDC1, ZNF337, FKBP10, CDKN2B-AS1, VTI1B, TSPAN9, MCTS1, RTL10, B3GAT1, NLRP14, LAMTOR5, PCDHA2, ART5, TTC23L,
FLJ33534, COPS3, CSTF2, NFU1, RPL13AP5, DAGLB, KDM1A, STXBP2, ATXN7L2, CH25H, GEMIN2, ARPC1B, PREX1, NMU, AIFM2, ABHD6, RAD1, DDX17, METTL25, SNTA1, LXN, EFNA2, NOCT, UBE2QL1, MCMBP,
LY75-CD302, IFT70A, ROPN1L, SYNGR1, PSMA2, HERC1, IFT57, IFT172, GEMIN7, DIPK1A, POC1A, GRM6, GKAP1, GSTM4, AHI1-DT, SLC12A6, SLF2, XBP1, SLC39A3, TMEM44, EXOC7, YTHDC2, PRR12, ZNF286B, POMP,
ZFHX3, SLC7A6, SAMD10, PALB2, ERI3, RSBN1L, MAPK3, DCAF11, PRIM2, DMAC2L, MPLKIP, TTBK2, PPIL1, KLHL35, POU3F4, LOC100288069, ABTB1, ALG3, BACC1, ARFIP2, NCOA7, MEMO1, ESYT2, HEATR6, PPARGC1B,
INPP4B, STUM, ANAPC1, MAP6, STX1A, SETD7, ADIPOR2, PAQR9, WDR5B, H4C1, RIC8A, ZNF461, INSM1, VIPR2, WFS1, METTL2B, CXCL6, RBM43, PTPDC1, SLC27A4, SPTBN4, NPY1R, OAS3, FAM220A, TAPBPL,
RBM26-AS1, CNTNAP2, KLF16, GALNT11, ZNF528, SLC46A3, POLE, OPRM1, PMAIP1, MSX2P1, NAPA, PLSCR4, DPP9, OPRD1, LOC100130238, LOC100506023, FOSB, AURKB, POP1, CCM2, SLC16A9, ZNF737, SUZ12P1, BCL3, AARD,
ZBTB45, PLCXD2, LSM11, NCAPD3, CCDC167, TBCB, TAF13, ZNF76, MYOD1, NAPG, LIN54, TIMM29, GTSE1-DT, CDC45, LDHC, CYRIB, CXorf58, TBC1D16, SLC26A2, ZNF286A, ATAD1, SLC22A5, SNX17, CCDC63, TWSG1,
NIPSNAP2, HDDC3, ZNF483, MKKS, CIBAR1-DT, MGAT4A, ZNF582, GATA2, DGKZ, SGCZ, MANEAL, PSMD13, CHRNA7, AP5M1, CFAP43, BORA, LOC283335, CREB3L4, OSBP, DCPS, SPIDR, BEAN1, FN3KRP, TMUB2, STK32C,
ZNF717, DCP1B, COMMD1, SLCO3A1, USP35, UBXN2A, ZNF529, TACC3, OSBPL3, CR2, AP1M1, BLVRA, STK32B, RNF6, LCA5L, OTUD1, WWP2, PYCR2, POLM, SMARCC2, GNB1, BSCL2, MICU1, GLRA3, INO80,
MIR574, OLIG2, YWHAB, HELZ2, SIK3, NOP10, RPUSD4, CFAP206, IP6K2, PIGY, ORAI3, C9orf78, PRKCD, CPSF7, SLC25A32, TMEM171, CCDC22, TMCO6, CFAP119, RNF217-AS1, CDPF1, ZNF615, ZBED10P, CFAP57, ABCB4,
AMDHD1, MRTFA, FGD6, GPATCH11, SRGAP1, POU6F1, HNRNPUL2, DDX52, LPCAT4, TMEM129, LHX5, PARP14, GRIN3A, SNAP29, GEM, GPR155, TUT4, PLPP5, TMEM116, SEC24B, ANKRD36, ERGIC1, DAP, NETO2, PMS2P4,
B3GALNT2, KRABD5, SHC3, TERC, SOCS4, CPT2, BANK1, ATP8B5P, KCNMB1, ECT2L, SLFN5, MTMR10, GLRB, GMPR2, SGCE, CORO2A, DNAJC4, CHID1, SLC31A1, TNKS2, JRKL, RAB28, FLVCR2, RNF180, MRPL30,
WNK3, TDRKH, FAAH2, ANKRA2, KBTBD2, FAM162A, PTPRO, ASPH, CPED1, CSKMT, TEN1-CDK3, TMEM183A, ZFAND3, HEATR5B, DPP3, ARF1, ORAI1, ANKRD39, GNS, KCNG1, NUDT19, UBE2W, KDM4A, COX5A, NQO2,
SNORD58A, TMEFF2, CXCL3, METTL6, MBTD1, SPOCK3, NRGN, CDYL2, CDK11B, BPNT1, KPTN, AVPI1, GDPD5, RSU1, ATOH8, ZNF317, SLK, HELQ, ANXA4, SNRNP25, INTS8, NDNF, COXFA4, MIR484, CASP9,
NEK2, DUSP12, PARG, C9orf43, ST8SIA3, RIPPLY3, NALF1, RTL6, NSUN6, WDR4, COL14A1, IRX2, MAX, ANAPC2, JMJD1C, ZNF451, AFG2A, GPR37, DYDC2, YJU2, WDR17, TXNRD3, RGL1, CALCB, SLC52A2,
ADAMTS3, MIR3178, ZNF252P, AGK, SLC24A3, ALPL, PIGU, MTERF1, MELTF-AS1, PCBD2, MIR372, PCDHAC2, SHC2, PRKCSH, MED16, CFAP77, TM9SF1, TYMSOS, CDKN2D, NRG3, CAPRIN2, SERPING1, BCL2, LOC100507564, TMEM209,
TSHR, GCOM1, THAP1, BSN-DT, TPGS2, IQGAP1, CACNG4, MTMR6, TBC1D20, ZNF197, KIAA1614, AARS2, INSR, C5orf34, VSTM5, IL10RB, HSPG2, ABCB6, TTC13, ZNG1C, RNU11, PYCARD, VWA8, ZNF354C, CDC27,
MAP3K9, SFRP2, ERCC1, TMEM50B, CBX7, TMEM14A, NME7, ZNF524, STAT3, ANXA5, VOPP1, USP42, RMI1, WDR3, THBD, THOC1, TRIM24, ZSWIM5, REXO4, GH1, PDHB, DNAH6, FICD, CADPS2, C4orf36,
TENT5D, C2orf69, EPM2AIP1, KDM5B, KIAA0513, SNX14, RNF125, KCTD3, SLC35G1, CLHC1, EMILIN2, FAM89A, PRKAG2, SUZ12, HHIPL1, YBX2, TNFRSF11A, SPAG5-AS1, TIGD3, PPARA, NPTX1, SLC36A4, PPAT, NF2, MYO5B,
MOB3A, REXO2, GABBR2, CCDC39, MED8, DYNC2I1, PABPC5, ASXL1, USP8, LOC100288974, EIF2B1, MRPL55, ZNF554, FAM114A2, SCARA3, TFAP2E, ENOX2, CRTC3, HMGB3, ZNF250, PDGFC, USP10, DECR2, ADAM23, FCSK,
CMPK1, KDM7A, COL24A1, POMZP3, TGFBR2, DYDC1, TMEM131, SAP30, E4F1, MARK1, VDAC3, NUDT15, VGLL4, RPS27L, CYP1A1, DCTN4, OSBP2, STRIP2, RNMT, CHRDL2, MYO1D, AP5S1, SPTAN1, THYN1, EGFR,
SMC2, IGDCC3, PEPD, MINDY1, KCP, GON7, ULBP1, PPM1D, EMID1, ZNF223, SHPRH, DUS1L, PTDSS1, PSTPIP2, CYB5R2, FAM234B, ZNF680, MYRIP, ACBD4, CXCL1, TMEM128, TMEM138, MICU3, DHX34, C18orf54,
BOP1, FAM218A, CATSPER2P1, CHCHD6, UFSP1, P4HTM, MPRIP, EIF1AY, USP53, VASH1, PRRT4, MACF1, MTMR2, CDC42BPB, SEPTIN8, ELMO3, LYN, MLPH, AGFG2, MPV17L2, SYNRG, MRPS16, ECHS1, AXL, CFAP58,
RFT1, SP2, IAH1, PLCXD3, LOC286190, INHBB, SLC22A3, LOC100288842, PHF24, ESAM, BOK-AS1, UBP1, PRRT1, TADA2B, STAG1, EIF2AK3, LRRC58, STARD9, SLC25A19, UFC1, TUBA1C, GLO1, ATP5PF, GDAP2, ARPIN-AP3S2,
KLLN, DROSHA, PGAP3, SLC16A6, VMA21, SMPD2, ANKRD29, RAB18, SNORD28, CREG1, TSTD1, SFRP5, POPDC1, EFCAB13, CIMIP5, SEC22C, TUBGCP4, CISD2, FLJ21408, IDH2, GALNT13, HABP4, ARL2BP, GATA5, UNC5C,
USE1, SPA17, CIZ1, METTL18, WDR19, RAMP3, PYGB, PPP3CA-DT, ALKBH3, RGS7, UQCC1, CARNS1, UTP15, BLOC1S3, PIP5K1A, MESP2, EML5, TMEM109, NCS1, MUM1, SMYD5, GPX4, SLC1A1, SNORD45A, SHROOM2,
NAA80, IRF8, CTSB, PPP2R5E, GLIPR2, C1QTNF12, SLC25A16, CHPF, ASAH2B, ZNF473, FRMPD4, LGALSL, COPZ1, APAF1, PITPNB, ZNF70, PITPNM3, SPAST, G6PD, RBAK, DCUN1D2, CFL2, LOC389033, SSNA1, SLC5A7,
PPP1R3G, SNX10, SMUG1, WDR77, DCTN6, ACTC1, SNORD54, COX11, LRRC49, SNORA14B, BTBD8, ISY1, TPGS1, ALG11, SULF2, SREK1IP1, QTGAL, PELO, TMEM17, LOC284395, PLEKHD1, C2CD2, COA5, ITSN2, ARHGEF18,
ZBED11, SELENOP, MLF1, B3GAT3, TTC9, STRADB, KCNQ5, CLTC, ABHD1, RNASET2, ZNF331, DENND2C, LDOC1, PHC1, XRN1, DNAAF9, DCAKD, ERN1, ZSCAN25, PIK3R4, PPIEL, PHOSPHO2-KLHL23, PRDX4, ATP5F1A, GPR161,
CBX6, CENPK, AMACR, SLC25A18, YDJC, DYNLT2, STAM2, SLC7A5P2, HSD17B7, ETFDH, ZNF506, ALG5, SAFB2, UTP6, CORO1C, NSA2, C4orf46, YPEL2, TP53I11, FBXO48, TEKT3, EPOR, SUGP1, SNX8, DTYMK,
IRX2-DT, SNORA50C, MIB2, ZNF37BP, PXK, MARCHF4, GSTO2, SH3BP5L, CNPY4, SMAP1, PDIA4, DLG5, TMX3, SLITRK5, TWNK, MVB12A, ATP6V0D1, SCARF2, UQCR10, NEK10, RHOV, SSH3, ADPGK, DENND4A, AOPEP,
VENTX, PCDH7, NADK2, KLF6, SELENOI, ACADL, PRPSAP1, PRKD1, PIBF1, MMUT, SLC10A3, GSTM1, ST8SIA5, RBIS, MRPS15, OTULINL, ARL1, PABPC1, DLX4, APOE, CHLSN, TMTC4, ATP8A2, LHFPL4, KBTBD6,
DHPS, FAM229B, TNRC6A, ARNT2, ZEB1-AS1, RIMS1, DAAM2, LPIN2, TMEM245, FBXO22, SUFU, HPGD, B3GALNT1, SMYD2, NUDT6, FOXO4, SLC35A3, STK39, MTMR7, ARID2, PGF, PDGFD, MIS18BP1, POLD3, LMF2,
IBTK, IARS1, FXR2, CACNA1C, NPM3, MITF, TIMM23, LOC100507634, PPA1, FA2H, PWP1, BACE2, FOXJ3, HS2ST1, ZNF658, ANKRD28, NAA50, SIL1, SCFD2, SLC4A3, SNRPF, ATP1A1-AS1, FHOD3, GAD2, PRCC,
CAPN7, CLEC2L, ZBED5, SLC25A29, MAIP1, YIPF3, OGFOD3, CHMP4A, MACROD1, DPM3, STARD10, ETF1, CENPV, TMEM192, MDK, CNTROB, HEXA-AS1, RDH14, DGAT1, NEXMIF, MTMR1, ZWINT, GRN, RFX7, PHF20L1,
ZNF599, A4GALT, ERCC4, CDC37L1, WBP4, HIPK2, ZSCAN32, CNP, CDK7, KSR2, FIG4, OCIAD2, ZDHHC7, ISL2, TSLIG1, MED25, SLC39A8, SFXN4, RUVBL2, CDNF, MGLL, MARCHF6, ATP5MC1, CCNT2, USP28,
DCBLD1, CENPN, ZNF613, ADA, RPL26L1, ZNF252P-AS1, HINFP, ERBIN, TMEM139, NFKB1, IFT70B, ZFP62, NDUFAF3, SWAP70, ANKIB1, XPO4, RIGI, CFAP300, PQBP1, MIR301B, GSTCD, METTL27, DUSP10, HENMT1, MCF2L2,
ALDH1A3, LRRC42, NAA60, SNRPD3, CHST13, TMEM220, ZFP14, MUL1, CDH6, LAGE3, TIGAR, ADGRB3, ZNF559-ZNF177, BPGM, WDR90, NHEJ1, DOK5, GOLT1B, TMEM65, DOCK2, ARMC5, VPS53, ZC3H18, WDR27, ALOX5,
DCLRE1B, SPTY2D1, KATNB1, C19orf47, ACOT8, MCTS2, LIAS, RAI14, ZSCAN20, ZHX2, WDR83, NTNG1, GNB4, PFKFB3, TMEM208, ZNF616, PSIP1, GUCD1, ZNF397, KCNH7, LRRC41, NOA1, SNORD1C, ISYNA1, POLR2F,
ZNF761, TEC, REM2, PRSS35, CRYGN, ZDHHC1, VGLL3, CSNK1G1, KCNK15, PURG, STARD7, CETN3, PALM2AKAP2, FAM3B, ZDHHC21, VSIR, NKX2-5, APOOL, EDF1, KPNA4, LIG1, TMEM45A, NEO1, ELAC1, TARS2,
ZNF224, LGMN, SERTAD2, SLAIN2, TOP1, BCL2L1, TRIP11, DDX47, IL4I1, MRPL2, NR4A3, PGBD1, INVS, ILKAP, RELCH, TLR5, LYSMD1, BLTP3A, MYORG, POR, RASSF6, ZSWIM4, THOC5, MIER1, ADAMTS12,
ORMDL1, NAA25, SLC25A5-AS1, ZNF285, OXGR1, PIH1D2, LCLAT1, PPP1R14C, TPT1, FSBP, CCDC24, EFCAB7, FOXO3, USP2, ATOH1, POLG, OLA1, CANX, TUBB4A, MTMR4, RIMS3, LINC00339, SUGT1, SPATA4, ZNF782,
BCAS3, CRYBB2P1, ZSWIM1, PRPF8, GLT1D1, SSBP1, RRAGA, KLHL27, DYNC2H1, KGD4, SYT2, MTHFR, SPTSSB, CHMP4C, CTBS, PDK3, SGMS1, ZNF165, NTHL1, KMT5C, MN1, ZNF584, OTUD4, GPR12, KREMEN1,
DENND1B, FAM168B, RAB5IF, ATP7B, SUPT3H, LOC554223, CTNNBIP1, IRX4, WDR89, UFM1, TEX30, APLF, TBL3, CCDC181, PFN2, COQ10A, INPP5F, RBM24, ZNF391, RIIAD1, GRB14, COX10, SEMA4B, LOC646762, TCHP,
PRKAA2, SLC60A2, CDK12, BPHL, RECQL4, CTU2, OLFM2, SIAH1, DSTYK, SPCS1, THOC3, GORAB, CRACDL, EHD3, SF3B6, C15orf40, GPT2, LANCL2, LOC100130093, NPHP3-ACAD11, PHKB, KCNMA1, PSMC4, ZNF620, MED14,
NT5E, VPS45, SPATA24, EIF2B3, DHX32, ZNF646, SAPCD2, PIK3R1, NIBAN1, MOGAT1, PARS2, RCHY1, MARCHF3, C14orf39, MRPL45, STARD5, CLUHP3, GTF3C4, HADHA, PRIMA1, PCGF1, LGI2, ZBTB48, NOL3, ATG12,
COX14, PDK1, TIGD1, TSPAN3, ZNF263, MGAT2, RBM12B-AS1, CHD9, GTF2IRD2, DHODH, JAK2, ZNF35, TMEM150C, ASNSD1, IKZF2, LIAT1, TYK2, ELMOD3, CCDC121

Set: H3K9ac_H1
